PURA (purine rich element binding protein A)
Homo sapiens, ChEA3 tissue library, fibroblast

Content: genes co-expressed with the factor in samples of this tissue

Co-expressed genes (300):
EIF2S2P4, CAPN12, RP11-54D18.4, CNTD1, TMEM203, SRPK2P1, RPL19P13, RP11-155G14.1, RPL35A, ATP5PDP3, CCDC59, RP11-47I22.4, PABPC1P9, MT-ND6, SIRPAP1, RPL36AP55, DMAP1, RRAGC, SMPD4, GS1-393G12.13, RP11-417N10.5, GMCL2, TMX4, EME1, RP11-601I15.1,
RP11-402L1.12, CTC-550B14.1, CCDC74BP1, BRD10, ZNF385C, EIF2S2P2, SUPT4H1, KB-1027C11.4, RP11-72H11.1, MTND6P4, SEC62, UPF3AP3, BOLA2, PIPSL, RP11-432F4.2, CCDC107, RNF39, FAM110A, RPL19P11, ATP6V0E1, SPINK9, RP11-270L13.1, CD72, RPL36AP26, RP11-269C4.1,
LSMEM2, RPL5P14, PLTP, FAM149B1, RP11-104C4.6, RPS24P13, RP11-366M4.17, DEGS2, DMXL2, RP11-159H20.3, HIBADH, ZC3H13, EIF5B, RP11-24C14.1, MTND5P7, RP13-258O15.1, AC007325.3, AC023491.1, GS1-309P15.4, QTGAL, AC019129.1, RPL23AP95, TAF10, MXD3, CMTM7,
CIMIP2A, HSPE1P2, RP11-315D16.2, RPL10AP3, CENATAC, RP11-1099M24.7, MMP24, RPS26, CWF19L2, PQBP1, AC073264.10, NDUFA1, HOXC9, MRNIP, RP1-37E16.12, MTND6P3, SNAPIN, RP11-791G16.4, RP11-333A23.1, TMEM184A, DALRD3, DYNC1I2, GPR62, RP11-179H18.5, RP11-76E16.2,
TPI1P4, CTA-215D11.4, ITFG2, CHRNE, RP11-934B9.3, PHYKPL, WDR45BP1, RPL12P19, EIF2S2, ARPC5L, CCDC174, CTC-232H10.1, GALT, GGNBP2, AGBL5, SNRNP35, TMEM79, AC021016.7, MRPL20P1, RPL10AP5, ROCK2, STK40, RPLP1, PLD4, TENT4B,
HNRNPA1P13, CATSPERH, RBMS1, NDUFAF3, OR2A25, RPL21P40, DHRS7B, RP11-242C24.2, AC073476.1, SMC3, PABPC1P2, DGAT1, KIAA1958, RAB24, LMO4, PCSK7, PCMTD1P2, CIDEB, ATP2A1, TREH, RP11-341D18.2, ATAD3C, AC008753.3, CAPS, AL928654.7,
DNAJC21, SRP72, PTPN11, HEBP2, CDK11B, NSRP1, CCDC34, EIF4A1P13, RPL23AP57, SIRPB1, AC007192.4, SRRM1P3, DNASE2, FIP1L1, RP11-65B23.3, FGF23, CTC-458A3.1, MTDH, YIPF2, RMND5B, RP5-882O7.1, PCMTD1P3, WDR83, DAQB-143M3.10, KRTAP2-3,
MTCO2P12, THRSP, ZNF321P, RP3-417G15.1, FIBP, IL17RA, RPS12P26, RAB3GAP2, POLR1G, TREX2, CLEC2B, ADAM1A, HSP90AB6P, MTND1P2, LDLRAD2, CISD3, DDTL, ERP29, LTO1, UQCC2, RPL21P5, HSD17B1, GOLGA4, RP1-273G13.1, CTC-484M2.1,
LIN7B, RP11-325P15.2, BNIP3P27, FAM133DP, MTND6P22, AC005786.3, RP11-829H16.2, FSCN3, BTF3P7, THOC2, RP11-561B11.2, RP11-382H24.2, RP1-127B20.4, TAF13, RP11-344H11.5, TAX1BP1, RPL17-C18orf32, BAZ1A, LRRC69, PRPF40A, METRN, RPSAP61, AFG3L2P1, ZNF526, YBX1P2,
RAD50, RP11-697H10.1, RPF2, CALM2P2, RP11-57C19.2, FTH1P7, AC141586.5, MRPS7, RPS27P15, DLEC1, RP11-183G22.1, MKI67P1, SWI5, MRPL51, CXCR5, GPAT4, CYP2F1, DOC2A, RP3-406A7.3, CTD-2218G20.1, RPL5P34, AP4M1, RP11-420J11.1, RPL37AP8, MRPL20,
RP11-449H3.3, RRP15, GABARAP, RPL3P4, MBD2, FAM161B, SP6, RPL23AP37, OGG1, CAMK2N1, SRRD, RPL13P6, RPL13AP6, POLR3H, SRD5A3, RPL7P16, GDNF, ARG2, ABCF1, TMEM215, TOLLIP, TPSG1, MACF1, DND1, RAD9A,
WDR25, RP11-83J16.3, FTLP15, CPAP, PTGDR2, RABEPK, RP11-281O15.7, RP11-543P15.1, ZNF582, SASS6, COG5, RP11-558O12.1, CDHR2, ZBTB7A, FUZ, ING2, APBB1IP, B3GNT4, RPL12P35, PET100, RP11-681N23.1, PLP2, MACO1, CDK2AP2, RPL14
